Organism: Homo sapiens
Source: Harmonizome dataset GO Biological Process Annotations 2015
Set type: biological process

Genes (25):
SLC44A3, CDS1, SLC27A1, LPIN3, CHAT, APOA1, LCAT, LPIN1, SLC44A1, CEPT1, SLC44A2, CHKB, CHKA, APOA2, CHPT1, SLC44A5, PCYT1A, PHOSPHO1, GPAT4, ACHE, SLC44A4, PEMT, FABP5, LPIN2, PCYT1B

Gene list: phosphatidylcholine biosynthetic process
The chemical reactions and pathways resulting in the formation of phosphatidylcholines, any of a class of glycerophospholipids in which the phosphatidyl group is esterified to the hydroxyl group of choline. (Gene Ontology, GO_0006656)
Link: http://amigo.geneontology.org/amigo/term/GO:0006656
